# membrane repolarization during action potential

Organism: Bos taurus
Source: Gene Ontology annotations
Aspect: biological process
Evidence codes: IEA electronic annotation

The process in which ions are transported across a membrane such that the membrane potential changes in the direction from the positive membrane potential at the peak of the action potential towards the negative resting potential.

Genes annotated directly (3):
- KCNH2 (potassium voltage-gated channel subfamily H member 2): involved in, IEA
- KCNQ1 (potassium voltage-gated channel subfamily Q member 1): involved in, IEA
- KCNJ2 (potassium inwardly rectifying channel subfamily J member 2): involved in, IEA

Further genes annotated to more specific terms (3):
- KCNA5 (potassium voltage-gated channel subfamily A member 5)
- SCN2B (sodium voltage-gated channel beta subunit 2)
- KCNJ5 (potassium inwardly rectifying channel subfamily J member 5)

Identifier: GO:0086011
Parent terms: is a membrane repolarization; part of action potential
Child terms with annotated genes: membrane repolarization during cardiac muscle cell action potential (6)
